Set: synaptic transmission, GABAergic
Species: Homo sapiens
Database: Harmonizome dataset GO Biological Process Annotations 2025
Description: The process of communication from a neuron to another neuron across a synapse using the neurotransmitter gamma-aminobutyric acid (GABA). (Gene Ontology, GO_0051932)
Link: http://amigo.geneontology.org/amigo/term/GO:0051932
Set type: biological process
Association: gene-biological process associations from curated gene annotations
Measurement: association by literature curation

Genes (17):
BEST1 GABRA5 HAPLN4 GABRA2 GABRD GABBR1 GABRA4 GABRA1 GABBR2 GABRG3 GABRA6 GABRE GABRG1 GABRB2 GABRB3 GABRG2 GABRA3
